microRNA set: histone H3T11 kinase activity (GO:0035402)
Species: Mus musculus
Database: miEAA, GO Annotations indirect mature

microRNAs (19):
- mmu-miR-1b-5p
- mmu-miR-466o-3p
- mmu-miR-466m-3p
- mmu-miR-466e-3p
- mmu-miR-329-3p
- mmu-miR-669m-3p
- mmu-miR-1843a-5p
- mmu-miR-466f-3p
- mmu-miR-466b-3p
- mmu-miR-466d-3p
- mmu-miR-362-3p
- mmu-miR-467g
- mmu-miR-466p-3p
- mmu-miR-124-3p
- mmu-miR-466c-3p
- mmu-miR-466a-3p
- mmu-miR-466n-3p
- mmu-miR-297b-3p
- mmu-miR-466i-3p
